Kinase: DYRK1B (dual specificity tyrosine phosphorylation regulated kinase 1B)
Species: Homo sapiens
Database: KEA3, Cheng.PPI library
Content: binding partners compiled by Cheng and colleagues

Interacting proteins (11):
- DCAF7 (DDB1 and CUL4 associated factor 7)
- HNF1A (HNF1 homeobox A)
- MBP (myelin basic protein)
- MAP2K3 (mitogen-activated protein kinase kinase 3)
- MAPK1 (mitogen-activated protein kinase 1)
- PAK1 (p21 (RAC1) activated kinase 1)
- HDAC5 (histone deacetylase 5)
- PCBD2 (pterin-4 alpha-carbinolamine dehydratase 2)
- PCBD1 (pterin-4 alpha-carbinolamine dehydratase 1)
- MAPK14 (mitogen-activated protein kinase 14)
- RANBP9 (RAN binding protein 9)
